HOXA1 (homeobox A1)
Homo sapiens, ChEA3 tissue library, endocrine glands

Content: genes co-expressed with the factor in samples of this tissue

Co-expressed genes (300):
POU3F2, HMOX1, MROH9, VIM2P, CCSAP, VN1R71P, HSPE1P27, ZRSR2P1, RP1-121G13.3, CTD-3018O17.6, CT45A10, PPAT, RP11-814E24.3, DCLRE1CP1, LGALS9B, SYF2P2, AC015688.3, SNRPCP4, FGL1, MIA-RAB4B, UBE2V2P2, AC005017.2, WBP1LP7, GPBAR1, WDR45BP1,
TBX19, RHOXF1, NRBF2P3, RP11-501C14.7, ZNF479, MTND6P7, GLULP3, RPL7L1P9, RBMXL2, RP11-82O19.2, RP11-439E19.6, CTD-2370N5.3, GLRA2, TAF9B, GAGE12E, PPATP1, PIP5K1P2, SIGLEC29P, RP11-466C23.5, DNAJC9, IFI44L, PRELID3BP3, CD200R1, RP11-467H10.1, HMGB3P23,
ZCCHC8, KRTAP4-11, CD200R1L, RP5-1009N12.1, RP11-364P2.2, HPRT1, NCK1, RP11-136I14.3, SPIC, ADGRE4P, CIR1P2, AC069154.4, BANF1P4, RP11-139K1.2, MTND1P11, TMIGD3, TAS2R46, HPGDS, RP11-321N4.5, CTD-2311A18.1, RP11-1195F20.7, RP11-274B18.3, RP11-545M17.3, SNX19P1, GPR84,
GABRA6, HESX1, SEPTIN7P5, CXCR2P1, RP4-595K12.2, TKTL1, RPL35P6, SIGLEC14, RP3-497J21.1, P2RY10BP, SRP54, OR2AF1P, RP11-444J21.2, OR10AE1P, CTD-2139B15.1, RPL31P12, SUPT20HL2, RARS1P1, NTAN1P2, HNRNPA1P31, ABCA11P, RP11-534I8.1, NPM1P17, AL031601.4, PROZ,
RP4-717M23.2, RP11-40B20.1, CHAC2, PWP2, OFCC1, FABP5P3, C22orf42, GSTP1P1, ZNF12, MTCO1P17, CYP2A6, RP11-1217F2.22, OR2T2, DUTP8, GNGT2, RPSAP2, CT45A7, PHB1P19, E2F3, RP11-188C12.2, RPL21P44, RP11-458I7.1, RP11-642D6.1, PP2D1, MRPL9P1,
RPL36AP10, RPSAP60, RP11-166J5.1, ODF1, FEZ1, UBE2Q2P6, HK3, FCGR3A, VDAC1P10, SDAD1P2, PRTFDC1, ZNF451, SIGLEC12, HNRNPA3P4, KRTAP4-7, ZDHHC11, APBB1IP, SKP1P1, SPDYE16, TASL, OASL, MARCHF1, ARL2BPP4, ZBTB1, RP11-382A20.1,
LTN1, COX7CP1, ETV7, OR6C72P, AC006028.11, KRT18P26, RNFT1P3, FOLR2, EBI3, PRSS46P, RP11-415D17.1, RP11-175P19.2, RAB40AL, RPL7P16, DAB2, HNMT, KRT8P41, CYP2T1P, RTP1, RAP2B, CTD-3006G17.2, AC074141.1, RP11-392A14.9, RP11-507K13.4, RP3-419C19.2,
CTB-25J19.1, SIGLEC9, RPA2P1, RP11-144O23.22, DNAJA1P4, ATP5PDP4, ZNF679, RP11-1319K7.1, RP11-195E2.2, RBM22P13, OXT, AC002056.3, KRT8P48, RP11-335E8.1, ZBTB34, RP11-157J24.1, CEACAM4, DOK2, CRYBB1, TMEM14DP, IRF8, CTD-2537I9.19, DYNLT2, MTND2P20, NACAP6,
BAG4, TET1, LILRA2, CT47B1, ST6GALNAC4P1, KRT8P25, PTCD3, OR6C6, RP11-547L9.1, AP000705.8, PMS2P10, CDCA4P2, ZKSCAN8, RP11-1315F8.2, HAUS1P3, JKAMPP1, AVP, RP11-643N23.1, MTND4P21, OR4B2P, PSMA3P1, RP11-1081L13.3, AC135999.2, AC104306.4, OR5M11,
MTND5P15, MAPK6P4, RP1-276J11.3, OR52S1P, RP4-630J13.1, TMF1P1, TCAIM, OR10AA1P, DSTNP4, RP1-152L7.9, RP3-469D22.1, AP1S2, AC083863.5, CTD-2335O3.2, RP11-3J10.7, CD300A, PGAP1, ITSN1, ARHGAP25, ABHD17B, NPM1P13, RUBCNL, LINC00265-2P, OR10W1, LAGE3P1,
GS1-124K5.12, SLC15A5, CPNE8, PGGT1BP1, TAS2R31, RP11-215D10.1, TCEAL7, GPHRA, RP11-139E19.2, TICAM2, RP11-107P7.6, NPM1P36, CEACAM21, CMKLR1, WI2-89927D4.1, WASF4P, RP11-129H15.4, BET1, SRD5A3P1, RP11-759A9.2, KRT18P3, C1orf162, RP11-754I20.3, CTD-2014B16.1, RECQL,
PRSS41, HSF2BP, CD5L, GIMAP1, FANCL, RPS12P2, LIPT1P1, PHB1P7, GTF2IRD1P1, CARD9, RNASE1, RP11-81M19.1, PRR5L, PIP4K2A, HRH2, SPDYE2B, AC092568.1, HACD2, GORAB, C1GALT1, EIF1P2, CH17-13I23.1, CARD6, TTC21A, RP11-312A15.3
